TG(22:2(13Z,16Z)/o-18:0/22:2(13Z,16Z))
Homo sapiens, Harmonizome dataset HMDB Metabolites of Enzymes

Link: http://www.hmdb.ca/metabolites/HMDB54631
Set type: metabolite
Association: protein-metabolite associations by manual literature curation
Measurement: association by literature curation

Genes (34):
DGAT2, APOB, APOE, PNPLA3, CD36, APOA5, PLB1, P4HB, CPT1A, LIPA, MOGAT2, PNPLA4, LIPE, CPT2, PNLIPRP2, PNLIP, LIPC, MOGAT1, MOGAT3, PNLIPRP1, DGAT1, LIPF, CPT1B, CES1, CETP,
APOC3, CEL, APOA1, SLC27A1, LPL, MTTP, MGLL, LIPG, APOA4
